Organism: Mus musculus
Source: miEAA, miRPathDB GO Biological process mature

microRNAs (4):
mmu-miR-222-3p, mmu-miR-206-3p, mmu-miR-3078-5p, mmu-miR-713

microRNA set: DNA metabolic process
